SUMO ligase activity
Gallus gallus, Gene Ontology annotations

Catalysis of the transfer of SUMO to a substrate protein via the reaction X-SUMO + S = X + S-SUMO, where X is either an E2 or E3 enzyme, the X-SUMO linkage is a thioester bond, and the S-SUMO linkage is an isopeptide bond between the C-terminal amino acid of SUMO and the epsilon-amino group of lysine residues in the substrate.

Identifier: GO:0061665
Parent terms: is a SUMO transferase activity; is a ubiquitin-like protein ligase activity
Aspect: molecular function
Evidence codes: IBA biological aspect of ancestor; IEA electronic annotation

Genes annotated directly (1):
- PIAS4 (protein inhibitor of activated STAT 4): enables, IBA; IEA

Genes annotated directly: enables, IEA (4):
ZNF451, ZBED1, LOC101748577, TRIM28

Genes annotated directly: enables, IBA (5):
LOC107054982, MUL1, NSMCE2, PIAS3, ZMIZ1
